Compound: PD170526
Species: Homo sapiens
Database: Probes & Drugs

Targets (9):
- KLK14 (kallikrein related peptidase 14): cellular pActivity 6.4
- ELANE (elastase, neutrophil expressed): biochemical pActivity 6.1
- KLK5 (kallikrein related peptidase 5): covalent; biochemical pActivity 7.6; cellular pActivity 7.6
- KLK8 (kallikrein related peptidase 8): cellular pActivity 5.8
- PLAU (plasminogen activator, urokinase): cellular pActivity 5.3
- F10 (coagulation factor X): cellular pActivity 4.3
- ST14 (ST14 transmembrane serine protease matriptase): biochemical pActivity 5.9
- KLKB1 (kallikrein B1): cellular pActivity 7.1
- F2 (coagulation factor II, thrombin): cellular pActivity 5.5
